# heart diseases

Organism: Homo sapiens
Source: Harmonizome dataset GAD Gene-Disease Associations
Set type: disease
Association: gene-disease associations curated from genetic association studies
Measurement: genetic association by data aggregation from genome-wide association and other genetic association studies

Genes (16):
CNTLN, GAS2, CHD7, VKORC1, PKP1, HFE, ADGRF5, AR, SORCS2, NPR1, PLXDC2, ACE, CRP, CYP2C9, ESR1, APOE
